# Cooley's anemia

Organism: Homo sapiens
Source: Enrichr library DisGeNET
Set type: genes associated with a disease
Resource: https://www.disgenet.org

Genes (69):
- ACP5 (acid phosphatase 5, tartrate resistant)
- AHSP (alpha hemoglobin stabilizing protein)
- APOE (apolipoprotein E)
- BCL11A (BCL11 transcription factor A)
- CAD (carbamoyl-phosphate synthetase 2, aspartate transcarbamylase, and dihydroorotase)
- CCL18 (C-C motif chemokine ligand 18)
- CD19 (CD19 molecule)
- CD24 (CD24 molecule)
- CD34 (CD34 molecule)
- CD38 (CD38 molecule)
- CHIT1 (chitinase 1)
- CP (ceruloplasmin)
- CRYL1 (crystallin lambda 1)
- CSF3 (colony stimulating factor 3)
- CUL9 (cullin 9)
- CYP2E1 (cytochrome P450 family 2 subfamily E member 1)
- CYP3A4 (cytochrome P450 family 3 subfamily A member 4)
- DHODH (dihydroorotate dehydrogenase (quinone))
- DLL1 (delta like canonical Notch ligand 1)
- ELANE (elastase, neutrophil expressed)
- EPO (erythropoietin)
- FCGR2A (Fc gamma receptor IIa)
- GATA1 (GATA binding protein 1)
- GH1 (growth hormone 1)
- GLUD1 (glutamate dehydrogenase 1)
- GSTA1 (glutathione S-transferase alpha 1)
- GSTK1 (glutathione S-transferase kappa 1)
- GSTM1 (glutathione S-transferase mu 1)
- GSTT1 (glutathione S-transferase theta 1)
- H6PD (hexose-6-phosphate dehydrogenase/glucose 1-dehydrogenase)
- HAMP (hepcidin antimicrobial peptide)
- HBA1 (hemoglobin subunit alpha 1)
- HBA2 (hemoglobin subunit alpha 2)
- HBB (hemoglobin subunit beta)
- HBB-LCR
- HBFQTL2 (hereditary persistence of fetal hemoglobin, heterocellular)
- HBG1 (hemoglobin subunit gamma 1)
- HFE (homeostatic iron regulator)
- HJV (hemojuvelin BMP co-receptor)
- HPGDS (hematopoietic prostaglandin D synthase)
- IFNL3 (interferon lambda 3)
- IL10 (interleukin 10)
- IL6R (interleukin 6 receptor)
- KLF10 (KLF transcription factor 10)
- LCN2 (lipocalin 2)
- LPA (lipoprotein(a))
- NOS3 (nitric oxide synthase 3)
- PC (pyruvate carboxylase)
- PGD (phosphogluconate dehydrogenase)
- PMCH (pro-melanin concentrating hormone)
- PRH1 (proline rich protein HaeIII subfamily 1)
- PSMB6 (proteasome 20S subunit beta 6)
- RN7SL263P (RNA, 7SL, cytoplasmic 263, pseudogene)
- SGCG (sarcoglycan gamma)
- SLCO6A1 (solute carrier organic anion transporter family member 6A1)
- TERT (telomerase reverse transcriptase)
- TFR2 (transferrin receptor 2)
- TFRC (transferrin receptor)
- TGFB1 (transforming growth factor beta 1)
- TNFRSF11A (TNF receptor superfamily member 11a)
- TNFRSF11B (TNF receptor superfamily member 11b)
- TNFSF11 (TNF superfamily member 11)
- TRPV1 (transient receptor potential cation channel subfamily V member 1)
- UGDH (UDP-glucose 6-dehydrogenase)
- UGT1A1 (UDP glucuronosyltransferase family 1 member A1)
- UMPS (uridine monophosphate synthetase)
- VDR (vitamin D receptor)
- YY1 (YY1 transcription factor)
- ZHX2 (zinc fingers and homeoboxes 2)
